positive regulation of developmental growth (GO:0048639)
Caenorhabditis elegans, WormEnrichr library GO Biological Process GeneRIF Predicted zscore

Set type: genes predicted for the term from their co-expression with genes already linked to it

Genes (200):
ace-2 acy-1 acy-3 aex-3 apa-2 atgp-1 B0198.3 bam-2 bug-1 C14A11.2 C34F6.10 camt-1 cbp-1 cdh-1 cfi-1 che-3 clc-8 cpna-5 cst-2 ctbp-1 daf-1 daf-19 daf-4 daf-5 daf-8
ddr-1 ddr-2 dep-1 dgk-1 dip-2 dlk-1 dnbp-1 dyc-1 dyn-1 dys-1 egl-10 egl-15 egl-19 egl-2 egl-44 egl-8 ephx-1 exc-5 exc-7 F07C6.4 F10G8.8 F25F8.1 F26F12.3 F28C1.3 F28E10.1
F32B5.7 F33G12.6 F39C12.1 F54C8.6 fbxl-1 fln-2 fmil-1 fnip-2 frm-3 frm-7 gap-1 gbb-1 gck-4 gei-8 gfrl-1 gid-2 gpa-7 gpcp-1 grk-1 grk-2 H10E21.5 hda-4 hif-1 hlb-1 inx-1
inx-10 ist-1 jac-1 jip-1 jnk-1 jph-1 K02A6.3 K05F1.6 K09F5.6 kcc-2 kin-29 klp-4 kpc-1 lad-2 let-526 let-756 lev-10 lin-14 lin-17 lin-2 lin-59 lrk-1 lrp-2 lst-6 M02E1.1
madd-2 magi-1 mapk-15 max-1 mca-3 mgl-2 mig-38 mig-39 miz-1 mlk-1 mnk-1 mpz-1 mrp-1 nep-21 nhl-3 nhr-119 nhr-4 nhr-88 nlg-1 nlr-1 nrx-1 olrn-1 pac-1 par-1 pef-1
phkb-1 pitp-1 pkc-1 plc-1 plx-1 plx-2 pry-1 ptp-1 ptp-3 qui-1 R04E5.8 rbc-1 rbc-2 rga-9 rgs-6 rig-1 rpm-1 rsf-1 sem-4 set-16 shn-1 slo-1 sma-9 smp-1 spc-1
spv-1 sup-37 syg-1 T01D3.3 T13H5.1 T23F2.2 T28D6.4 tax-6 ten-1 toca-1 toe-4 tol-1 tom-1 tpa-1 ttx-1 tub-2 twk-2 unc-103 unc-13 unc-14 unc-16 unc-2 unc-26 unc-33 unc-36
unc-44 unc-53 unc-68 unc-70 unc-73 unc-79 unc-80 unc-83 vab-1 vab-10 vps-50 W03G11.4 W06H8.6 wdfy-3 wdr-62 Y39G10AR.11 Y43F8C.3 Y50D7A.8 Y54G2A.26 Y64G10A.7 zag-1 zfh-2 zfp-1 ZK287.1 zoo-1
